# growth hormone activity

Organism: Rattus norvegicus
Source: Gene Ontology annotations
Aspect: molecular function
Evidence codes: ISO sequence orthology

The action characteristic of growth hormone, a peptide hormone that is secreted by the anterior pituitary or the placenta into the circulation, and binds to membrane receptors in target tissues to stimulate body growth.

Genes annotated directly (1):
- Gh1 (growth hormone 1): enables, ISO

Identifier: GO:0070186
Synonyms: GH activity
Parent terms: is a hormone activity
